Organism: Homo sapiens
Source: Probes & Drugs

Targets (6):
- CAMK4 (calcium/calmodulin dependent protein kinase IV): inhibitor; biochemical pActivity 5.66
- CDK10 (cyclin dependent kinase 10): inhibitor; biochemical pActivity 5.95
- CDK6 (cyclin dependent kinase 6): inhibitor; biochemical pActivity 5.79
- GSK3B (glycogen synthase kinase 3 beta): biochemical pActivity 5.4
- HSP90B1 (heat shock protein 90 beta family member 1): inhibitor; biochemical pActivity 6.94
- MAPK9 (mitogen-activated protein kinase 9): inhibitor; biochemical pActivity 5.71

Compound: GW829351X
